Organism: Homo sapiens
Source: miEAA, miRTarBase mature

microRNAs (1):
hsa-miR-221-3p

microRNA set: WDR34
